Gene list: TG(20:0/20:4(5Z,8Z,11Z,14Z)/18:4(6Z,9Z,12Z,15Z))
Species: Homo sapiens
Database: Harmonizome dataset HMDB Metabolites of Enzymes
Link: http://www.hmdb.ca/metabolites/HMDB45991
Set type: metabolite
Association: protein-metabolite associations by manual literature curation
Measurement: association by literature curation

Genes (34):
- APOA1 (apolipoprotein A1)
- APOA4 (apolipoprotein A4)
- APOA5 (apolipoprotein A5)
- APOB (apolipoprotein B)
- APOC3 (apolipoprotein C3)
- APOE (apolipoprotein E)
- CD36 (CD36 molecule (CD36 blood group))
- CEL (carboxyl ester lipase)
- CES1 (carboxylesterase 1)
- CETP (cholesteryl ester transfer protein)
- CPT1A (carnitine palmitoyltransferase 1A)
- CPT1B (carnitine palmitoyltransferase 1B)
- CPT2 (carnitine palmitoyltransferase 2)
- DGAT1 (diacylglycerol O-acyltransferase 1)
- DGAT2 (diacylglycerol O-acyltransferase 2)
- LIPA (lipase A, lysosomal acid type)
- LIPC (lipase C, hepatic type)
- LIPE (lipase E, hormone sensitive type)
- LIPF (lipase F, gastric type)
- LIPG (lipase G, endothelial type)
- LPL (lipoprotein lipase)
- MGLL (monoglyceride lipase)
- MOGAT1 (monoacylglycerol O-acyltransferase 1)
- MOGAT2 (monoacylglycerol O-acyltransferase 2)
- MOGAT3 (monoacylglycerol O-acyltransferase 3)
- MTTP (microsomal triglyceride transfer protein)
- P4HB (prolyl 4-hydroxylase subunit beta)
- PLB1 (phospholipase B1)
- PNLIP (pancreatic lipase)
- PNLIPRP1 (pancreatic lipase related protein 1)
- PNLIPRP2 (pancreatic lipase related protein 2 (gene/pseudogene))
- PNPLA3 (patatin like domain 3, 1-acylglycerol-3-phosphate O-acyltransferase)
- PNPLA4 (patatin like domain 4, phospholipase and triacylglycerol lipase)
- SLC27A1 (solute carrier family 27 member 1)
